Ceramide signaling pathway
Homo sapiens, Harmonizome dataset PID Pathways

Ceramide signaling can act as a lipid second messenger or as a mediator of various cellular signaling pathways by promoting receptor clustering. The pathway plays important roles in apoptosis. (Pathway Ontology, PW_0000961)

Link: http://public.ndexbio.org/#/network/d3747df2-6190-11e5-8ac5-06603eb7f303
Set type: pathway
Association: protein-pathway associations from curated pathways
Measurement: association by literature curation

Genes (44):
AIFM1, AKT1, ASAH1, BAD, BAG4, BAX, BCL2, BID, BIRC3, CASP8, CRADD, CTSD, CYCS, EGF, EIF2AK2, FADD, KSR1, MADD, MAP2K1, MAP2K2, MAP2K4, MAP3K1, MAP4K4, MAPK1, MAPK3,
MAPK8, MYC, NFKB1, NFKBIA, PAWR, PDGFA, PRKCD, PRKCZ, PRKRA, RAF1, RELA, RIPK1, SMPD1, SMPD3, SPHK2, TNF, TNFRSF1A, TRADD, TRAF2
